# Rfx3 (regulatory factor X, 3 (influences HLA class II expression)) (part 3 of 4)

Organism: Mus musculus
Source: TFLink, small- and large-scale evidence

Targets, continued:
Gpr19, Syt1, Intu, Mcts1, Clta, Carnmt1, Ddx52, Tex264, Vps53, Ccdc91, Prpf38a, Prps2, Wif1, Mto1, Rab11fip3, Mx1, Card19, Arhgap8, Rarg, Dnajc22, Fmnl2, Ctbp2, Ptpn6, Znfx1, AI854703,
Rps14, Arel1, Vamp8, Dpagt1, Tbc1d12, Cyren, Prelid1, Polr1e, Fosb, Tuba4a, Aars2, Secisbp2l, Tmf1, Zfp101, Prdx5, Bcorl1, Nlrc4, Trmu, Zfp800, Mlycd, Peg3, Ndufa13, Arl14ep, Med18, Ogdhl,
Zcwpw1, Sdc4, Blvra, Ppm1e, Krt77, Tpk1, Bcs1l, Cdk5rap2, P4hb, Rgs8, Tent5b, Higd2a, Mkks, Prr13, Uck2, Cdk8, Stk38l, Haspin, Gcdh, Uqcc5, Tceal8, Spata17, Chd2, Pik3r5, Faim,
Tfeb, Mtmr1, Mcts2, Nrf1, Nfatc2, Gm28042, Rasgef1b, Stip1, Dok2, Radx, Pum2, Tgif2, Snrnp27, Sh3yl1, Cltc, Nudc, Slc20a2, Slc6a20a, Rad18, D630045J12Rik, Polg, Tspan6, Ogg1, Rsph14, Msrb2,
Map1b, Stx12, Slc39a8, Elfn1, Hcn1, Dmrt2, Anks4b, Hectd4, Zfp229, Igbp1, Wnt5b, Kcnh1, Gbp4, Ahcyl2, Polq, Uba7, Zfp646, Fbxl8, Tcof1, Prkcz, Tomm5, Pabpn1, Slc26a11, Wdhd1, Terb1,
Axl, Dctn4, Sf3b1, Zfp563, 2310009B15Rik, Mrpl17, Utp14b, Ndufaf6, Aldh1l2, Uri1, Rap2a, Pus1, Usp10, Ranbp10, Ergic3, Dpcd, Rpl27, Ccdc162, Vkorc1, Erap1, Wdr77, Wdr53, Zfp369, Patz1, Cdc34,
Wac, Adamts4, Tnfrsf22, Arhgap27, Ctbs, Epha3, Nsdhl, Slc39a2, Gtpbp8, Senp2, Smyd2, Ubxn8, Synpr, Cops8, Gas2, Gdap1l1, Clip3, Rev3l, Cyb5a, Ube3c, Fam114a1, Magohb, Gria3, Wrn, Pwwp2b,
Nectin2, Ociad2, Dtx3, Zfp771, Ccdc24, Lrp5, Pheta1, Cdhr1, Kcnk9, Tcf25, Zfp451, Zdhhc2, Lrriq4, Elovl1, Luc7l2, Pcdh15, Snx2, Cldn6, Clptm1l, Ripor2, Sema3a, Tm2d3, Tsga10ip, Sdhc, Plxnd1,
Tlk2, Fh1, Prdm1, Foxo3, Zfp865, Plekhg1, Olfm1, Snrpf, Fancb, Slc35b1, Zkscan4, Grm1, Ca12, Tfb2m, Acvr2b, Alpl, Isl1, Meig1, Necap1, Srms, Dtx4, Ampd3, F2rl1, Pcsk4, Kcnc3,
Mpp3, Sik1, Hhex, Vps54, Hmgcll1, Tnn, Ceacam20, Gpr146, Calb1, Otud3, Unc5b, Arhgap10, Thap7, Cracr2b, Fbxl9, Ldb1, Lacc1, Adam9, Cyb5r3, Cimap3, Nsun6, Wtap, Fhit, Trit1, Rxrb,
Ccdc62, Pdss1, Gng8, Adss2, Dgke, Psmc1, Snph, Mtrex, Nlrx1, Tnfaip8, Adck5, Mindy1, Topbp1, Nphp3, Inpp4b, Septin8, Mafa, Phf21b, Dars2, Rnf138rt1, Slpi, Sh3rf1, Erp44, Ptpn11, Fbrsl1,
Hinfp, Zfp174, Pdcd5, Smarcc1, Ypel3, H2-K1, Nudt1, Lrch4, Jpt2, Ddit3, Dclk3, Dhx32, Lrpap1, Fabp5, Tesk1, Crocc2, Yipf1, Pecr, Mnt, Pex11g, Adamts3, Rasl10b, Pcca, Rfx7, Esrp1,
Pcf11, Nbea, Lamtor3, Clcn6, Septin9, Naa35, Zup1, Ttc17, Arl4a, Vta1, Net1, Fbxl20, Pikfyve, Rraga, Ncoa4, Ercc5, Slc1a2, Cwc25, Prdx4, Gdi2, Ak6, Trub2, Thoc6, Kctd10, Pemt,
Fam20c, Snx5, Sez6, Slc35f6, Prr18, Fxr2, Spag6, Ltn1, Megf11, Fmnl3, Setd3, Hyal3, Gpr152, Fam78b, Pate2, Rab6a, Gba2, Nr1h4, Hmgcl, Arl8a, Maged2, Asb1, Foxp2, Aste1, Cped1,
Bri3, Rab22a, Grb2, Ppfia3, Tpst2, Atg7, Tab1, Spef2, Arfgap1, Kif14, Ptprz1, H1f5, Nova1, Il1r2, Ppp2r1b, Odad1, Tbk1, Akap6, Adgra3, Ccnt2, Zbed6, Rfk, Zfp668, Trim68, Llph,
Gtf3c5, Plekha3, Ido1, Mab21l2, Gja5, Dnajc8, Oaz2, Prkcd, Sys1, Dram1, Rapgefl1, Dynll1, Eef2kmt, Nt5c2, 4933402D24Rik, Lactb, Lbx1, Vegfb, Gtf2b, Hcfc2, Otop3, Ngdn, Nol12, Aph1b, Cyp39a1,
Gm9903, Pgam5, Ctnnd2, Srd5a1, Mapk1, Ehmt1, Cfap206, Prdm15, Ncoa1, Gcat, Rbms1, Bambi, Eif2ak2, Farp2, Plcd1, Fastkd5, Padi4, Nub1, Mrpl10, Elavl3, Med11, Zfp957, Gm15446, Bok, Pfas,
Cadps2, Fpgt, Ltv1, Hsdl2, Baiap2, Esco1, Clec4g, Dad1, Pitrm1, Rab23, Prss16, Hnrnpd, Pank4, Tfg, Bad, Lmnb2, Adamts17, Pdhb, Rps16, Med27, Zfp30, Tia1, Vrk1, Usp39, Uba3,
Hsf1, Zfhx3, Atp1b1, Plcxd2, Bcam, Npl, Tent4a, Pnkd, Trp53i11, Kat6b, Zfp81, Cpe, Rapgef4, Slc10a7, Utp25, Eps15, Eif4a2, Gatc, Pex11b, Etnk2, Rundc1, Med12, Dnajb2, Scn8a, Slc6a21,
Adarb1, Mesd, Ccdc6, Triqk, Pet100, Rgs19, Atp6v0e, Tmsb10, Enoph1, Zwint, Trim32, Mdn1, Chchd7, Brf2, Ints11, Epn1, Mst1r, Ubiad1, Cfi, Pabir2, Chst12, Zfp11, U2af2, Tle1, Lingo3,
Gdpd5, Stimate, Rassf5, Alg14, Dpm3, Hoxa6, Sphkap, Mki67, Tyro3, Gm8237, Vegfc, Actr2, Nsun4, Gpr137c, Cfap45, Lin28a, Wnk1, Zgrf1, Tek, Marchf9, Pes1, Cyhr1, Prmt9, Cabin1, Hyal2,
Zmym5, Cdk13, Greb1l, Lix1l, Nipsnap1, Hmox1, Mllt1, Atp10d, Zfp821, Cog3, Syndig1l, Poglut2, Gm17455, Mterf3, Hoxc5, Gars1, Igsf23, Nrdc, Rpl24, Gtf2h3, Usp35, Ap1s1, Sphk1, Dipk1b, Wnt7a,
Trip12, Mpzl1, Cbarp, Sqor, Rnf14, Bbs1, Ddb2, Bmf, Tmem267, Gria2, Epb41l4a, Ctbp1, Ube2ql1, Tbc1d14, Tmem69, H2ac22, Dido1, Uhrf2, Gpatch2, Batf3, Fkbp11, Pnpo, Yrdc, Sorl1, Cdkn2aip,
Hectd2, Aurkb, Fam241b, Kcnc4, Bloc1s4, Notum, Cntrob, Jakmip1, Rrs1, Hip1, Wdr45, Nsmaf, Sbno2, Trappc12, Ddx19a, Paxip1, Otx1, Kansl1, Mboat2, Cpne9, Ptpn9, St3gal4, Alyref, Nmi, Aipl1,
Tmc4, Triobp, Ankhd1, Slc41a2, Narf, Oxr1, Eif3l, Ikzf2, Pbk, Dagla, Tnfaip1, Usp25, Limd2, Arhgef6, Camsap1, Ifit2, Hadhb, Sertad2, Ccnb1, Ncoa6, Caprin1, Prrg2, Gprc5b, Phc2, Cpne4,
Bcl2l1, Metap1d, Hydin, Zfp568, Donson, Mipol1, Dnajb13, Fkbpl, Fam184a, Klhl14, Clptm1, Stx6, Nsmce1, Xpc, Cbr1, Ap1b1, Khdc4, Frem2, Tmem121b, Rnf128, Cox7a2l, Pcbd2, Grwd1, Proser1, Eif3g,
Eri3, Pofut4, Lsm4, Nucb1, Ptpn4, Phtf2, Cln5, Vax2, Rhog, Dyrk1b, Pink1, Trim41, Slc37a4, Dek, Cdk9, Lamc2, Mpdz, Rnf224, Cul1, Tmx1, Usp28, 4930404H24Rik, Rapgef3, Traf3ip2, Hsf4,
Pfkm, 4930579F01Rik, Lyrm7, Klhl9, Cyp2d40, Vps41, Timm44, Cimip5, Kif2a, Mrps23, Ech1, Tprkb, Zbtb45, Derl3, Mrpl13, Gcsh, N4bp3, Crlf2, Evi5l, Tlcd3b, Nphp4, Parn, B230307C23Rik, Twnk, Slc33a2,
Pum3, Nkiras2, Prodh, Jcad, Cys1, Aco2, Gemin4, Ttc39d, Epc2, Pals1, Slc12a7, Lrba, Nsd2, Rad23a, Vps29, Serpini1, Cln3, Gorasp2, Scnm1, Mxd1, Brd9, Wdr12, Kctd8, Foxo4, Btbd2,
Kbtbd8, Eef2k, Llgl1, Ctnnal1, Nop10, Cby1, Jakmip2, Sptan1, Aff4, Spc24, Lca5l, Ldah, Tpd52l1, Pdia5, Supv3l1, Unc50, Id3, Oas1h, Gltp, Nsl1, Rmdn3, Usp19, Chchd2l2, Zfp62, Crb3,
Nr3c2, Rps2, Hrh3, Rnf6, Mims2, Plcg1, Map3k14, Tmem235, Rtkn2, Eefsec, Arhgap40, Tsen15, Efcab5, Mtpn, Recql, Mpz, Melk, Prickle1, Wdr81, Samd13, Ccdc18, Cyth1, Slc38a5, Wbp1, Magi3,
Gss, Cdt1, Dnaaf3, Ica1l, Inca1, Nemp2, Arpc5l, Ccdc159, Pole4, C730034F03Rik, Rhobtb2, Cspp1, Cfap221, Mfhas1, Ift43, Sri, Ubap1, Mapk8ip2, Mrpl38, Plscr1, Acox1, Layn, Mtmr12, Nr1h3, Gpbar1,
Cisd1, Sh3bp1, Slc39a14, Eif4ebp2, Icmt, Yipf6, Tnfrsf4, Rbpms, Serinc4, Tulp3, Uspl1, Hscb, Spmip6, Cadm4, Mnat1, Lcor, Mtbp, Hrob, Cant1, Ufl1, Klhl36, Isl2, B3gnt7, Arhgef39, Epg5,
Rnf111, Synm, Myl12a, Slc35e4, Lman2l, Dgka, Yy1, Smurf2, Man2b1, Or2z2, Mthfsd, Elmo1, N4bp2l1, Rgcc, Gstz1, Slc38a1, Snapc4, Smchd1, Xab2, Aebp1, Tradd, Smn1, Ubn1, Mtnd4l, Pold3,
Ube2d1, Foxd2, Map4k1, Kif15, Phlpp1, Irf6, Eif2b1, Derl1, Pbx4, Atg16l2, Lnx2, Tbrg1, Pcsk9, Abracl, Zfp119a, Zbtb5, Mtmr2, Ube2a, Zfp787, Eif2b5, Nxf1, Ccdc186, Mettl22, Vcf2, Slc39a9,
Sh3bgrl, Tsr2, Ticam1, Kptn, Dhdds, Syngr4, Zfp513, Stam, Nup42, Atp6v0e2, Pard6a, Foxred2, Tubb4b, Cebpzos, Itga3, Zfp788, Ybey, Glrx3, Zfp438, Cops7a, Prickle4, Cenpv, Sh3bp5l, Dhx29, Ythdc1,
Cipc, Casp9, Bach1, Lmln, Mrs2, Bcl7c, Lias, Zcchc14, Coq3, Rab42, Ropn1l, Ireb2, Dhfr, Rgs11, Kash5, Rnf217, Cpa2, Pard6g, Slc35e3, Herc1, Hpn, Gdf10, Dsel, Mical2, Oxtr,
Ggn, Zfp512b, Zfp810, Ppt2, Mad2l1bp, Acer3, Psma2, Eif4h, Drc1, Echdc3, Glis2, Mpv17l, Naa60, Polr3f, Ipo11, Ccdc17, Nab2, Pi4kb, Lamb2, Agbl3, Sqstm1, Wdr55, Gdf1, Zfp655, Spag7,
Siva1, Tspyl4, D130043K22Rik, Myorg, Gm9922, Sptb, Il17rd, Stx7, Cnn3, Kiss1, Srp72, Ntm, Oxld1, Chka, Acp7, Apoo, Cenpw, Nop53, Invs, Il12rb1, Fam89b, Skp1, Dock3, Fkbp4, Ptp4a2,
Mad2l1, Krtcap2, Eif3i, Abcf2, Ipo8, Tspan33, Megf9, Cdk20, Zdhhc17, Gabrb3, Pdia3, Tra2a, Nfyc, Agk, Zfp961, Dcdc2a, Lrp1, Smug1, Fez1, Ajuba, Asb13, Ctnnbip1, Il2ra, Ski, Sdk2,
Stard9, Ccdc30, Plcxd3, Kbtbd11, Pym1, Cebpb, Cx3cl1, Lzts1, Galnt9, Ehmt2, Cfap20dc, Spice1, Gpr68, Eif5b, Zfp652, Gemin5, Pcgf1, Adat2, Dcaf4, Zzef1, Atg2b, Tdh, Prkce, Polk, Slc37a3,
Appl1, Zfyve19, Pde4c, Ccnf, Suox, Washc5, Tdrd5, Rbm17, Gm10699, Smim11, Abcg1, Det1, Cog8, Rsbn1, Atxn10, Msto1, Sec61g, Pabpc5, Gatm, Kctd15, Ap1s3, Bccip, Sord, Cdpf1, Slc35g1,
Gart, Ykt6, Rbbp5, Ruvbl1, Pafah1b2, Snd1, Aldh3a2, Top2b, Gstm4, Vmn1r85, Ak2, Dusp18, Nuak1, Rit2, Dpysl2, Psmd1, 2310033P09Rik, Ecsit, Dhrs4, Alcam, Ppp1r10, Foxg1, 9430015G10Rik, Mapk8, Gpatch3,
Snta1, Gk5, Lrwd1, Ttll10, B3gnt5, Fzd2, Dnai3, Ror1, Lrrc3c, Nkx2-2, Ndufab1, Strap, Zim1, Erich6, Ca9, Cct3, Tlcd3a, Prpf40b, Gosr2, Zfp27, Mrpl48, Riiad1, Ash1l, Psmd3, Lin7c,
Strbp, Bahcc1, Zfp606, Dimt1, Zfp521, Atxn7, Rbfox3, Rasl11a, Fbxo9, Trmt1l, Nol4, Ccny, Rnf130, Alg11, Msi2, Papolg, Mrpl33, Cep41, Poll, Prss36, Arhgap21, Syngr1, Mylk2, Ajm1, Ppp2r2c,
Smg1, Gabarap, Ppp1r14a, Osbpl1a, Bag1, Mcm6, Tmem255b, Csrp2, Bckdha, Lsm14a, Pitpnm1, Degs1, Mycbpap, Prss35, Ift88, Dip2b, Phospho2, Prmt7, Rusc2, Cfap54, Msh4, Mtus2, Psma5, Ninj1, Bbip1,
Stk3, Hspa13, Golm1, Rnf13, Heatr1, Srf, Tmem168, Cdh7, Galk2, Prox1, Fis1, Pdpk1, Rxrg, Pnpla2, Dnah7b, Igsf11, Unc79, P3h2, Prlhr, Wdr73, G6pc3, Cttn, Egr2, Osbpl8, Atcay,
Lpin3, Trpc1, Map6d1, Timm22, Cers5, Noa1, Nkapl, Hspa1a, Fkbp5, Ctsl, Zkscan5, Specc1l, Slc29a2, D3Ertd751e, Gnptab, Zfp266, Hirip3, Hras, Ptprn, Sbk2, Plpp2, Arl4c, Atad2b, Slc9a6, Mx2,
Mlh3, Slc18a1, Skor2, Pld3, Med25, Dolk, Agpat3, Fsd1l, Supt20, Mpg, Lrrc42, Slc35a3, Tmem258, Mnmip1, Hmgb2, Desi1, Tcp11l2, Uqcrc2, Clic4, Rnf123, Rfc2, Mier2, Ppme1, Cntn2, Ankrd7,
Rnf167, Dync2h1, Zfp764l1, Ldhd, Ccdc167, Ppp4c, Tsr3, Kcnj4, Tmem132a, Gbp7, Tsc22d3, Nfix, Aldh3b1, Capn9, Vwa2, Pom121l2, Mettl6, Tmem70, Dync1h1, Nrg3, Zkscan1, Coro2a, Usp50, Spin1, Timm13,
Cep120, Apmap, Klrg2, Lxn, Septin6, Jak2, Gpbp1, Setmar, Il17rc, Rspry1, Rhbdd1, Ubr4, Ep300, Prpf31, Ets1, P4htm, 4930550C14Rik, Flot2, Iqub, Stac2, Camk2n2, Mrpl40, Ccdc137, Pstk, Smarcd3,
Ptpru, Atp2a2, Mrpl14, Exo1, Pcdhb21, Spink10, Eeig1, Qtgal, Ccdc146, Ripply2, Zmat1, Cacng8, Enpp2, Mamstr, Lemd2, Armh1, Zswim2, Dnase1l1, Krit1, Or7e176, Lipa, Tob2, Mettl24, Strada, Etv6,
Trpc4ap, Diras2, Ube2k, Ptrhd1, Tasp1, As3mt, Ap3b2, Snx8, Notch4, Rap1b, Cdca5, Zmynd11, Mlf1, Zc3h8, Psmd4, Skap1, Tmed9, Catip, Astn1, Gng5, Akr1c19, Tmed5, Gfod1, Angel1, Fkbp2,
Ttll12, Chkb, Pml, Phf14, Mark4, Dbnl, Bid, Acad11, Ruvbl2, Cul4a, Fbxo46, 1700020L13Rik, Fscn1, Fbxo16, Wdr90, B4galt1, Pdcl, Pepd, Usp45, Gne, Nucks1, Arhgap24, Plpp5, Exoc7, Fam3a,
Pkd1, Adamts6, Cox18, Spryd4, Kcnma1, Myl6, Zfp729b, Lyplal1, Slc25a19, Dot1l, Rfesd, Nek4, Ckmt1, Smad7, Ripk4, Dennd6b, Zfp839, Cers2, Nucleolin, Rnf185, Cat, Zbtb49, Inpp5f, Plxnb2, Nsa2,
Nr1d2, Fam174a, Casp2, Eef1d, Fcgbp, Trpm7, Atf2, Zfp566, Zranb3, Znhit2, Rab5if, Tmeff1, Dna2, Rp2, Rrp36, Rbm26, Vps9d1, Nipbl, Mtnd4, Slc6a3, Gm28778, Scn1b, Dnah11, Kcnk13, Mta2,
Tm7sf2, Parp4, Stab2, Src, Trim28, Slc17a7, Echdc1, Zfp110, Zscan21, Fkbp10, B3galt5, Sla, Frmd4a, Abitram, Lrp11, Rbm39, Zer1, Zfp952, Ints9, Adh5, Med4, Fut10, Dnal4, Prrc2a, Phf12,
Tmem106c, Mia2, Syt3, Chd9, Nrbf2, Tmco4, Slc25a28, Atg9a, Gclm, Naglu, Unc93b1, Nherf1, Plod3, Zscan22, Atl3, Wdr44, Ndufa12, Ccdc138, Rbm5, Myg1, Golga2, Meis3, Slc9a8, Idh3a, Phc3,
Eef1a1, Ppia, Mkx, Zc3h14, Msx1, Swt1, Isyna1, Tbxa2r, Nicol1, Mrpl23, Atr, Slc8a3, Hmmr, Clcn3, Hprt1, Pard6b, Cmpk2, Gtf2e2, Nedd8, Mat2a, Tigar, Yjefn3, D2hgdh, Itpripl1, Slc67a2,
Akap13, Tnfrsf10b, Cox6c, Trmt10c, Vps13a, Mapk7, Smim22, Vgll3, Tmem221, Mff, Zkscan16, Ascc3, Rufy1, Gli1, Ate1, Zfp94, Acat1, Osbpl7, Ssmem1, Lhx1, Plxna1, Impg2, Dnajc13, Rnf8, Adk,
Sae1, Arfgef3, Adad2, Ahnak2, Whr1, Rps21, Limk1, Umps, Srrm2, Npc1, Esyt1, Mid1ip1, Fam8a1, Rnf220, Pja2, Birc3, Bahd1, Npat, Rcc1l, Ntrk3, Noc4l, Efcab7, Pitpnm2, Gtf2a1, Phf3,
2010315B03Rik, Fam110d, Rab2b, Crybg1, Hells, Zdhhc6, Ttc13, Ptprs, Hcn3, Akt2, Vps37c, Atic, Zfp748, Bax, Psd3, Vps33b, Tmem138, Tm6sf2, Mok, Six5, Kmt5b, Elavl2, Kcnn2, Ttll4, Fbxl7,
Elapor2, St6gal2, Ttc22, Lnpk, Ino80b, Poli, Nagpa, Serp1, Tma7, Abtb3, Ssr2, Nod1, Pigq, Asap2, Bub3, Itga2b, Eef1akmt2, Zbtb11, Mturn, Gpx1, BC029722, Dzip3, Bclaf1, Nubp1, Lrrc45,
Gatad1, Med9, Ttf2, Gps2, Phf13, Kcnmb4, Bckdk, Stxbp5l, Gm21985, Rexo4, Ssc5d, Mycbp2, Gtf3c4, Malsu1, Arid1b, Rbm33, Klc1, Msantd1, 9230109A22Rik, Nopchap1, Tbl3, Negr1, Opn1sw, Crls1, Nudcd3,
Rexo5, Pcdh17, Efhc2, Arcn1, Akr7a5, Eif4a1, Kctd11, Arhgap17, Aldh1a3, Katnip, Mmgt1, Acly, Atp6v1h, Fbxl13, Rxra, Snx22, Rab11fip2, A630001G21Rik, Cdh2, Vipas39, Zdbf2, Snrpd2, Pet117, Klhl3, Fhod1,
Lrch3, Rgs2, Ralgapa2, Dusp14, Hjurp, Paqr5, Acad9, Sema6c, Gm20695, Zfp65, Smndc1, Unc13b, Zfp13, Srd5a3, Rnaset2a, Gnpda2, Khk, Csde1, Gtf3a, Ino80, Cops2, Grik3, Tbc1d24, Mfsd6l, Ythdf3,
Kdm5b, Irgq, G6pc2, Per2, B3gat3, Ctsz, Oxa1l, Fam167b, Pot1b, Cyp27a1, Mre11a, Tm6sf1, Ppp1r13l, Nenf, Hnf1a, Atp6v1d, Pkd2, Pdzd2, Tead2, Lrfn5, Wsb2, Ddhd1, Il22, Psme1, H2-Q4,
Nupr2, Cmtr1, Cep55, Sh3bgrl2, Rsph3a, Rsrp1, Mpp7, Nqo2, Cox10, Svbp, Gnpda1, Cep78, Mdfic, AW551984, Ache, Rad51ap1, Oxsm, Pomp, Rbm12, Meltf, C1qbp, Tesmin, Stx5a, Rb1cc1, Slc35e1,
Ift46, Wasf1, Nexn, Psmd6, Kdm6b, Heg1, Phip, Scel, Atp2c2, Amfr, Hint2, Ikbkg, Scmh1, Tbck, Nipal2, Hspa4l, 4930558K02Rik, Olfml3, Txndc16, Tfrc, Gpcpd1, Zdhhc14, Ppp4r3b, Arpc5, Jmjd1c,
Elavl4, Tead3, Lsmem1, Capn10, Utp6, Slc16a13, Tbc1d22b, Guf1, Tbp, Commd8, Apbb2, Pts, Cct2, Tmem131l, C8g, Pdrg1, Npm1, Kif18a, Gm9925, Htr7, Blvrb, Nat10, Ppp2r2d, Mfge8, Prps1l3,
1810062G17Rik, Ccdc50, Kalrn, Rimkla, Slc4a7, Xndc1, Pi4ka, Akt3, Rnpepl1, Rbm8a, Ptprt, Rbm43, Usf3, Ppp3r1, Csnk1d, Itsn1, Gm21974, Rpgrip1, Tmub1, Stard10, Smco2, Hpcal1, Acvr1, Ammecr1l, Babam2,
Zfp420, Jmy, Homez, Msl3, Lrrc75a, Kif9, Tti2, Wdr31, Zfp202, Lrrk2, Hspd1, Ctcf, Ndufa3, Zfp148, Exd1, Ap2b1, Washc4, Pde7a, Med19, Ankrd13d, Mettl18, Cimap1c, Snrnp25, Synpo, Asap3,
Lzic, Prpf8, Mgarp, Slain2, Shox2, Hgfac, Pwp2, Tufm, Arnt2, Slc35g2, Prodh2, Ppp1r11, Sh2d5, Ppp2ca, Fbxo45, Capn5, Nfyb, Pebp1, Wfdc8, Dglucy, Prc1, Trio, Washc1, Psmb9, Ntrk2,
Ehd4, Pcnx4, Ap1g2, Cimip2a, Jam3, Atg4d, Btbd7, Esrrg, Rcc1, Acap2, Pja1, Gdi1, Six1, Kcnq4, Kcnc2, Cdk5r2, Palld, Zfp874b, Gpd1l, Spint1, Arc, Ddx23, Aga, Pgrmc2, Cdk5r1,
Ap1s2, Ube2n, Mdh2, Zbtb9, Cand2, Abr, Scpep1, Incenp, Ralgds, Mrpl24, Plod2, Exoc1, Atg4a, Hes6, Sh3pxd2a, Inka2, Rnf214, Galr2, Rapgef6, Atp13a3, Flvcr1, Pithd1, Rwdd2a, Mea1, Ccn3,
Vwa8, Mroh7, Asrgl1, Ptges, Rfx3, Adam10, Ubxn2a, Gm20503, Washc2, Peds1, Taf4b, Fbxo21, Plekhb2, Cpsf7, Nudt6, Sec31a, Pclo, Tle5, Tex26, Lrrc17, Tbc1d9b, Plat, Foxa2, Nipsnap2, Cpox,
Cox7a2, AA474408, Rhbdf1, Serpinb6a, Pip5kl1, Rgs20, Lpar2, Pgap3, Pdcd6ip, Nsmce3, Celf1, Calhm2, Anxa11, Manea, Rad52, Pdha1, Orai2, Otud5, Ulk3, Ttc38, Herpud1, Cimip2c, Vps35, Srfbp1, Itgb1,
Pdxk, Mical1, Cyth2, Fpgs, Mul1, Smpd1, Mrpl58, Myo15a, Pspc1, Ahctf1, Paip2, Marf1, Pcolce2, Sh3pxd2b, Svip, Rpp38, Abca14, Rai2, Rnf19b, Mtfr1, Gm10719, Hmox2, Hycc2, Gnpat, Alkbh7,
Tmx4, Tmem234, Arhgef10, Pfkp, Shc4, Ppic, Trdmt1, Txn2, Macir, Sesn1, Atp5f1b, Atpsckmt, Mib1, Yif1b, Phlpp2, Rabggtb, Lrrc40, Enox1, Rasal1, Hectd3, Ahcyl1, Hint3, Zpr1, Zfp346, Pkn3,
Nxt1, Slc9a9, Dnttip2, Pitpnm3, Pdcd2l, Zbed4, Rbm27, Ctdsp1, Acot12, Cactin, Tmem209, H2bc18, Zeb2, Chst8, Espl1, Sgo1, Zscan2, Pak2, Sntg1, Tmed1, Zfp128, Stxbp2, Odad2, Ddx55, Safb2,
Ca3, Akr1c13, Ciart, Rps28, Rnaset2b, Hps1, Ccdc93, Trir, Emc9, Cct5, Egln1, Kdsr, Eif5, Mrpl16, Scly, Gjb6, Rps6kl1, Tbc1d31, Mkrn3, Anxa7, E2f7, Tesc, Gnl1, Yeats4, Pan2,
Wdsub1, Gpr45, Smarca4, Rpl36a, Gmeb2, Scrn3, Slc39a6, Dctn3, Lrrc46, Tnrc6b, Pdlim5, Dennd2c, Atp2b1, Tipin, Dync2i1, Abcc5, Ndufa9, Mideas, Slc31a1, Nkiras1, Natd1, Tmod4, Itsn2, Dpy19l2, Sos2,
Plekha6, Zfp422, Klhl7, Mapk11, Dnaaf1, Pno1, Lats2, Abcd4, Coro2b, Ssbp2, Zfp518a, Slc39a13, Ccna1, Cyb561a3, Cblb, Fosl1, Zfp277, Zfp2, Zbtb38, Wwp1, Abhd4, Rsu1, Gramd2b, Galnt2, Jtb,
Ttc1, Snx29, Ankrd54, Prkab1, Nol9, Gpc6, Tmem208, Klhdc10, Tomm22, Pm20d2, Slco5a1, Atosb, Eya2, Orc1, Foxm1, Lysmd4, Als2, Tex14, Dnajb11, Tusc2, Zfp414, Ensa, Metrnl, Papss1, Dram2,
Kifc5b, Kdm1a, H2-T5, Sspn, Mbip, Gm3625, Plk1, Zrsr2, Drc10, Pltp, Cul2, Zcchc2, Rbm18, Mdga2, Zfp446, H2az2, Asap1, Ildr1, Fer1l4, Abt1, Spry4, Spcs3, Med16, Ckm, Mpi,
Luzp1, Rsad1, Slx9, Akain1, Ap2s1, Rpl36, Rbm10, Cbln2, Uqcr10, Nphp1, Snx32, Tsn, Marveld3, Cep44, Ccer1, Gatd3a, Usp11, Gmnn, Gm10775, A930033H14Rik, Clhc1, Afmid, Pnma8b, Kdm4a, Lmo7,
Ablim2, Fbp2, Ctsh, Ggct, Zfp593, Scyl1, Zfp334, Eif1, Apeh, Dedd, Garem2, Zfp653, Herpud2, Praf2, Clvs1, Macrod2, Perp, Gpbp1l1, Paxbp1, Gnaq, Acad8, Nxt2, Kif3a, Zdhhc23, Zrsr2-ps1,
Pfkfb4, Hnrnpr, Ficd, Atg5, Tmem101, Fignl1, Zfp825, Reep2, N4bp2l2, Mageh1, Hipk2, Smpd5, Frs2, Ankrd13c, Casz1, Zfp692, Sephs1, Slc30a6, Hsd11b2, Cebpz, Nufip2, Sobp, Surf6, Usb1, Jarid2,
Ppp2r3a, Nup155, Cfap210, Nrm, Hs3st1, Reep5, Nlrp10, Inpp5e, Ppp4r4, Srrm4, Pcm1, Ppp1r16b, Pkm, Cdkn3, Med12l, Neil1, Trap1, Rlbp1, Sec11c, Rph3al, Zbtb35, Nfkb2, Etv3, Gm9837, Mtnr1a,
Dync1i2, Aifm2, Sim1, Ewsr1, Dnhd1, Fgd2, Tln1, Hacl2, Ifrd2, Gm20403, Mis18a, Cdca7, Ndufc2, Erfe, Hsd17b12, H4c1, Serinc3, H2ac13, Adss1, Stpg2, Bod1, Mastl, Mpp1, Scarb1, Gnat1,
Taz, Kazald1, Usp20, Akap8, Cyb5rl, Xlr3c, Cpn1, Brat1, Ttc36, Chrnb1, Vil1, Pde8a, Siah1b, Armc1, 4933430I17Rik, Slc5a8, Neurl1a, Spred2, Fzr1, Mterf4, Trip11, Draxin, Nvl, Pigb, Rbm4,
Cndp2, Gabarapl1, Xpnpep3, Gm20431, Agbl5, Ubc, Necab1, Slc39a3, Zbtb7a, Elob, Mapk4, Ubfd1, Trmt6, Rpa1, Ppfia2, Sox18, Taf11, Tecpr1, Dedd2, Zfp597, Wbp11, D8Ertd738e, Napepld, Septin10, Tnnt1,
Gsdme, Cltb, Cfap97d1, Creg1, Stpg4, Tm9sf4, Pcdhb7, Lrrc23, Angptl6, Atp8a1, Fam13c, Tarbp2, Impa2, Lrp8, Lix1, Anp32b, Ank, Radil, Dok7, Rnf168, Smg9, Med29, Rbis, Srsf10, Cldn34c1,
Syt12, Zfp704, Pxk, Slco2a1, Psma7, Sptlc1, Npff, Smpd4, Dscc1, Srp14, Pygo2, Akr1e1, Psmb8, Glod4, Tmem19, Aldh7a1, Eny2, Gm42791, B4galt7, Grpel2, Rars2, Ppwd1, Stoml1, Fry, Sertad3,
Cdcp1, Shfl, Cln6, Fbxo27, Kif23, Marcksl1, Pafah1b3, Calhm5, Ndufs7, Hddc3, Timeless, Mettl1, Pdxdc1, Dcbld2, Smim20, Rbfox2, Cntfr, Dda1, Idnk, Cystm1, Stxbp5, Vps16, Ssh1, Senp7, Ssh3,
Septin5, Thap2, Fggy, Zfp791, Zfyve1, Fbxo22, Rps26, Phldb2, Rasgrp2, Pds5b, Xkr6, Aqp11, Ipo5, Mtres1, Arid3a, Rars1, Ankrd24, Sav1, Pip4k2b, Rmnd5b, Styk1, Ndufa7, Aktip, Cd55b, Fiz1,
Fam76a, Cox5b-ps, Eif4g1, Tbl2, Sinhcaf, Cttnbp2, Gpd1, Tmem65, Rpp25l, Kifc1, Coq7, Rtl5, Wipi1, Fndc3a, Mrps26, U2af1, Ssc4d, Ece1, Parvb, Med13, Wdr91, Crtc1, Faxc, Rasd2, Dcaf12,
Epm2aip1, Kat2a, Kat2b, Pclaf, Cfap20, Slc38a11, Zfp866, Bivm, Ttc41, Sqle, Zcchc7, Mycl, Fzd6, Unc45a, Prkar2a, Ssr1, Zfp574, Tnip2, Slmap, Shisa7, Metap2, Prima1, Snx30, Lztr1, Fndc10,
Aurkaip1, Megf8, Cycs, Tspan1, Ndufs3, Iqce, Midn, Rps10, Tmem150a, Mrps31, Pofut2, Slc6a13, Mrpl55, Ucp1, Drc3, Atat1, St14, Pnkp, Sv2c, Setd5, Eif2ak4, Slc41a1, Chaf1b, Pir, Slc24a1,
Polr2c, Zfp51, Vps36, Mb, Exosc5, Fbxo25, Zfp282, Eif4ebp1, Pinlyp, Eif3c, Abhd12, Trappc2l, Mycn, Pax7, Mmp28, Ccdc122, Wdr1, Atad5, Bnip3l, Cfap52, Wdr95, Pdk3, Ank2, Mkrn2os, Tha1,
Tasor, Ipo9, Gm10912, Dxo, Sort1, Cdk2ap2, Smarca5, Med15, Asic2, Fam110b, Msrb1, Lrrfip1, Ppp3cc, Arhgef37, Mrps14, Dus2, Sox13, Fam90a1b, Vcan, Elp1, Itgav, Dhodh, Mrps30, Wrap53, Pi4k2a,
Ubac2, Itga1, Nfe2l2, Idh3b, Yme1l1, Ret, Fancd2, Hemk1, Gadd45a, Canx, Usp9x, Dclre1b, Rhbdl1, Eif4e2, Zfp90, Aox1, Vipr1, Ddx59, Cpsf4, Hs1bp3, Lyrm1, Usp27x, Mms22l, Ciroz, Cog1,
Fbl, Ppp2r5e, Yif1a, Entr1, Ccdc181, Crebzf, Bacc1, Id4, Rprd2, Tzmp1, Abca7, Vars1, Glb1l, Gm11110, H2az1, Brd2, Smim13, Trpm4, Trex1, Pkdcc, Niban1, Arhgef11, Mlxip, Inpp1, Zmat5,
Osbp, Myrf, Zfp26, BC025920, Zfp710, Cdkl5, Zfp553, Cyld, Ppfibp1, Cldn9, Med17, Zfp322a, Nfatc3, Prep, Erc1, Galk1, Tma16, Caskin2, Ogdh, AW554918, Ryr2, Polr1c, Nrxn2, Sytl4, B230217C12Rik,
2200002J24Rik, Slc25a20, Selenot, Dennd5b, Ago2, Zbtb37, Trappc4, Stox1, Ccdc92, Akap1, Zcrb1, Slc2a1, Fank1, Fmn2, Flot1, Dlec1, F8, Huwe1, Maml2, Fam20b, Ap5m1, Psme3, Dctn5, Sema7a, Ero1a,
Fbxo2, Cckar, Trp53bp1, Seh1l, Agap2, Wdr25, Cth, Xrcc4, Slc35d1, Ppm1f, Lrrc15, Ptbp1, Lnpep, Pus10, Mitf, Maged1, Pard3, Tcf24, Ppp1r1a, S100a13, Ddx42, S100z, Ttll13, Nit1, Rrp15,
Lbp, Mrpl47, Muc1, Prkab2, Spdya, Fkbp7, Tpmt, Pld1, Etfrf1, Eif2ak1, Usp29, Gck, Gng4, Hopx, Taf10, Ube2l6, Tmem151a, Ehd1, Abraxas2, Txlna, Hipk3, Mfn1, Spag4, Inka1, Pih1d1,
1500011B03Rik, Cdc42se2, Actr1b, Lamp5, Exoc8, Mrpl11, Nup35, Fbxw17, Gtpbp1, Or4a77, Susd6, Telo2, Madcam1, Kpna1, 5530401A14Rik, Sh3gl1, Anks1b, Ssbp3, Dpm1, Dag1, Sipa1l2, Prkag1, Dlg1, Gdap1, Iffo2,
Ark2c, Tmco1, Vsig10, Fam193b, Cadm1, Mt2, Fam98b, Enkur, Pex12, Bicd1, Rint1, Oser1, Cntln, Cmss1, Slc30a2, Cwc15, Timm17b, Fahd2a, Eif3b, Cenpl, Birc2, Syvn1, Snx3, Ctnnbl1, Rad9a,
Dennd10, Rab8a, Arrdc4, Ogfod1, Naf1, Tardbp, Zfp784, Hnrnpa2b1, Ska2, Otud7b, Chchd1, Cep170, Bphl, Zfpm1, Macroh2a1, Vwa1, Ncam2, Mrpl34, Gnb1, Ess2, Timm50, Vcpip1, Sema3b, Maml1, Ctsb,
Plxna3, Sh3bp5, Dsc2, Ccnyl1, Krt8, Prr11, Rpl28, Sptbn1, Dcaf10, Tmem121, Arhgef19, Ino80d, Ccpg1, Vapa, Azi2, Ptp4a3, Pagr1a, Ulk4, Wdr93, Gga2, Srpk1, Krr1, Dnaaf10, Hspa1b, Il4ra,
Scg3, Fmnl1, Pigc, Ankle2, Frmd8, Mapkapk5, Klhdc1, Klhl18, Plch2, Sf3b2, Dusp19, Dnmt3a, Eogt, Ilf2, Capsl, Tap1, Phka1, Nol6, Catsper2, Pgap2, Fbxo34, Smc4, Tbcc, Pex5l, Ralgps1,
Slc37a2, Tns1, Thoc1, Oga, Slc7a14, Txlnb, Tecpr2, Best1, Dld, Nol7, Fgf18, Txnl1, Sh3gl2, Grxcr2, Shank2, Tmem64, Ptrh2, Memo1, Spa17, Impdh1, Wnk2, Itm2c, Maml3, Ccdc163, Obsl1,
Mybbp1a, Ubn2, Gfpt2, Rnf5, Nono, Ankrd13a, Vps18, H1f2, Nudcd2, Vps50, Abcc10, Sass6, Efemp2, Ddr1, Sgcb, Foxk2, Pex19, Ube2m, Rae1, Klhl12, Arhgap39, S100a1, Slfn3, Trpc4, Psenen
